# mammary

Organism: Homo sapiens
Source: Harmonizome dataset GeneRIF Biological Term Annotations
Set type: biological term
Association: gene-biological term associations from literature-supported statements describing functions of genes
Measurement: association by literature curation

Genes (458):
ABCB1, ABCG2, ADAM15, ADAMTS1, ADCYAP1R1, ADIPOQ, AGER, AGTR2, AHR, AKT1, ALDH1A1, ALDH1A3, ALX4, AMFR, ANGPTL4, ANKRD30A, ANXA1, ANXA8, APC, APP, AQP1, AREG, ARG2, ARHGAP5, ARRB1,
ARTN, ASAP1, ATP7A, ATP7B, AURKA, BAX, BCAR1, BCL2, BCL2L11, BCL2L14, BHLHA15, BIN1, BMF, BMI1, BMP2, BMP4, BRCA1, BRCA2, BRIP1, BTG2, BTN1A1, BTRC, CAMP, CAV1, CCL16,
CCL2, CCN6, CCND1, CCNE1, CD151, CD24, CD3D, CD3G, CD44, CD55, CD82, CDC25A, CDC42, CDH1, CDH2, CDH3, CDK2, CDK4, CDKN1A, CDKN2A, CDKN2C, CEACAM1, CEBPB, CEBPD, CGB5,
CHEK2, CHGA, CITED2, CKS1B, CKS2, CLDN4, CLEC10A, CP, CPEB1, CRABP2, CREBBP, CRIPTO, CSK, CSN2, CSNK2A1, CTNNB1, CTSE, CTTN, CX3CR1, CXCR2, CXCR4, CYP19A1, CYP24A1, CYP27B1, CYP3A4,
DAPK1, DDIT3, DKC1, DLC1, DNMT1, DNMT3A, DNMT3B, E2F1, E2F4, EDAR, EDN1, EDN2, EDN3, EDNRA, EDNRB, EEF1A2, EGF, EGFR, EGR1, EIF2AK3, ELAVL1, ELF3, ELF5, ELN, EP300,
EPHA2, ERBB2, ERBB3, ERBB4, ERP29, ESPL1, ESR1, ESR2, ETS1, ETV1, ETV6, EZH2, FABP5, FAM89B, FCAR, FFAR2, FFAR3, FGF2, FGFR1, FGFR2, FLOT2, FN1, FOXA1, FOXE1, FOXM1,
FOXO3, GAB2, GATA3, GBA1, GBP1, GDE1, GDF15, GFRA1, GFRA3, GH1, GH2, GHR, GHRHR, GLYCAM1, GMNN, GNAS, GPER1, GPRC5A, GRM1, GSK3B, GSN, GSTA4, GSTK1, GSTP1, H2AZ1,
HBEGF, HCAR2, HGF, HIF1A, HOXA1, HOXB2, HRAS, HRH4, HRNR, HUNK, ICAM1, ID1, IDE, IGF1, IGF1R, IGF2BP3, IKBKE, IL10, IL17B, IL17RB, IL1B, IL6ST, ILK, ING4, INHBA,
INPP4B, IQGAP1, IRF5, IRF6, IRS1, IRS2, ITGA5, ITGA6, ITGA8, ITGB1, ITGB3, ITGB4, JAK1, JAK2, JUN, JUP, KCNA3, KCND1, KCNQ1, KDM3A, KEAP1, KISS1R, KIT, KLF4, KLF5,
KRT8, LACRT, LALBA, LAMA3, LBH, LDB1, LEP, LEPR, LGALS3, LIPG, LMO4, LRP5, LRP6, LTB4R2, LTBP4, LTF, MAGEC1, MAGED1, MAP1LC3A, MAP2K1, MAP2K2, MAP3K1, MAPK1, MAPK14, MAPK3,
MAPK8, MDM2, MED1, MED22, MELK, MET, MFGE8, MGMT, MIER3, MIF, MIR18A, MIR200A, MIR200C, MIR221, MIR222, MIR375, MIR93, MKI67, MME, MMP1, MMP14, MMP2, MMP7, MMP9, MRTFA,
MRTFB, MST1R, MTA3, MTDH, MTNR1A, MTVR2, MUC1, MUC16, MUC4, MYC, NCOA2, NCOA3, NEK2, NEO1, NFE2L2, NFKB1, NKX2-1, NKX2-5, NOS3, NOTCH1, NOTCH3, NOTCH4, NOX4, NQO1, NR2C1,
NR2F1, NR5A2, NRG1, NRG3, NTRK3, NUMA1, NUMB, OGG1, OXTR, PADI2, PAK1, PALB2, PAX5, PDPK1, PELP1, PGR, PGRMC1, PI4KB, PIK3CA, PIK3CG, PIM1, PIN1, PLCD1, PLCD3, PLIN2,
PON2, POSTN, POU1F1, PPM1D, PRKAA1, PRKAA2, PRKCB, PRL, PRLR, PTEN, PTGER3, PTGS2, PTHLH, PTK2, PTK2B, PTPN14, PTPRA, PTPRJ, RAC1, RAPH1, RARA, RARB, RASSF1, RASSF3, RB1,
RELA, RHOA, RLIM, RNF41, RORA, RUNX2, RUNX3, S100A7, SCGB2A2, SCGB3A1, SCNN1B, SCNN1G, SCRIB, SDC3, SDF2, SDF4, SEPTIN9, SERPINA1, SERPINA3, SERPINB5, SFRP2, SHC1, SIRT1, SIX1, SKIL,
SLC15A2, SLC5A5, SLC5A8, SLCO2B1, SLCO3A1, SLCO5A1, SMAD2, SMAD3, SMAD4, SMARCA2, SNAI1, SNAI2, SND1, SOCS1, SOCS2, SOCS3, SOD3, SOX2, SOX4, SP1, SPDEF, SPP1, SPRY2, SPSB2, ST3GAL1,
STAT3, STAT5A, STAT5B, STK11, STX1A, STX2, SULT1A1, SULT1E1, SYK, TCF7L2, TERT, TFAP2C, TFF1, TFF2, TFF3, TGFB1, TGFBI, TGFBR1, TGFBR2, TGFBR3, TGM2, THRA, TINF2, TJP1, TLE1,
TNC, TNF, TNFRSF11A, TNFSF11, TNK2, TNN, TOP2A, TP53, TP63, TP73, TRAF2, TRIM33, TTF1, TUBB3, TWIST1, TXNRD2, UBE3A, UCHL1, UGT2B7, VDR, VEGFA, WNT1, WNT10B, WNT3A, WNT4,
WT1, WWC1, YAP1, YBX1, ZFAS1, ZFHX3, ZFP36, ZNF217
